Phenotype: decreased mating efficiency during stationary phase
Species: Schizosaccharomyces pombe
Database: PomBase single-locus phenotype annotations
Description: A biological process phenotype in which the observed mating efficiency, as determined by counting zygotes, asci, and sometimes spores, is lower than normal when the population in which the mating cells are found is in stationary phase.
Identifier: FYPO:0006331
Synonyms: reduced mating efficiency during stationary phase
Parent terms: is a decreased mating efficiency

Genes whose perturbation gives this phenotype (1):
- ecl1 (extender of chronological lifespan protein Ecl1): ecl1-C9S (amino_acid_mutation, Not assayed or wild type, cell growth assay) PMID:28160081; ecl1-C24S (amino_acid_mutation, Not assayed or wild type, cell growth assay) PMID:28160081; ecl1-C6S (amino_acid_mutation, Not assayed or wild type, cell growth assay) PMID:28160081; 1 more
